other source
Homo sapiens, Harmonizome dataset TISSUES Experimental Tissue Protein Expression Evidence Scores

Other sources of an enzyme as cell culture or commercial preparation, not related to a specific tissue. (BRENDA Tissue and Enzyme Source Ontology, BTO_0001490)

Set type: tissue
Association: protein-tissue associations by integrating evidence from experimental studies
Measurement: association by data aggregation

Genes (242):
MYH10 AKT2 SUPT6H NHERF4 GPI FLNA EXOC5 NUMA1 SACS KCNG3 TPR NRIP1 GCC1 MYH9 NFE2L1 RNF17 GCN1 POLR2I ATM IQGAP1 EIF3A HUWE1 VPS13C P2RX7 KIF20B
PRPF8 GPR161 PARP1 EPRS1 PTPRC KTN1 UBR4 CLTC ROBO1 AKAP13 RECK CLTCL1 SMCHD1 MYOD1 MYF6 MYF5 BOD1L1 DOCK11 IFNB1 UTRN CENPL SPATA17 ACTN1 CAD VCL
KLHL17 SPEN MYOG DOCK6 IGF2R DOCK10 LRPPRC COPA APOBR EHD2 EHD3 TAF1B KRT28 EFTUD2 KRT25 VARS1 DAB2IP DPEP1 IARS1 CSE1L YLPM1 NNT NCOR1 HADHA AADACL2
SART1 CCT5 CCT7 CCT3 CCT8 RNF41 KRT24 LARS1 EHD1 USP7 PNPLA8 FRY TRIP12 PBRM1 PHLDB2 RASAL2 CNOT1 SART3 ADAR VCPIP1 HCFC2 HCFC1 SND1 ARID1A SYNGAP1
SF3B2 SF3B1 TPP2 USP47 RPN1 HSPA9 YARS1 NUP205 ZNF638 BAZ1B ARAP2 MVP FNBP1 HTT DDB1 CROCC DDX42 PDIA2 GOLGA4 SLFN13 SF3B3 ARHGAP4 CLGN PIK3CD AGL
PLCXD2 MTHFD1 PPP1R15B NUCLEOLIN GOSR1 PDIA4 SRRM2 ACO2 AHCTF1 EEA1 HNRNPM FASN CKAP5 NIPBL WDR1 GLG1 DDHD2 TLL2 DNAJC13 AP2A1 NUP93 PREX1 PSMD1 MYBBP1A SYNE3
SERPINB11 TP53BP1 NUP210 NUP214 NUP155 UPF1 AP2B1 HSPD1 FRYL STIP1 KRT33B SLK XRCC6 XRCC5 KRT32 KRT31 PCNT UBA6 UBA1 PHF3 SSB MYCBP2 SPEF2 GOLGB1 DCTN1
SUPT5H FERMT3 VAV3 VAV1 CCP110 NES PYGB RECQL CAND1 VCP C22orf23 EIF3CL PSMA8 TKT ZFYVE16 ERAP1 UGGT2 XPO7 COPB2 COPB1 EPS15 UGGT1 NPEPPS P4HB NOP56
ARHGEF2 TCFL5 WNT8B SAMHD1 GNRHR LMNB2 SYMPK LMNB1 KRT18 ARHGAP45 U2SURP CANX MYO1G TRIM29 SEC16A PRPF6 HSP90B1 ACLY SLTM DDI1 EEF2 ANXA6 H2AC11 RAD50 DSP
USP24 FMNL3 CNTROB PSMD2 RNF213 AHNAK MACF1 TLN1 SNRNP200 INPP5D C9 ZNF343 TOP2B DHX9 DIAPH1 MYO18A CPS1
